Abnormal circulating osteocalcin level
Homo sapiens, Human Phenotype Ontology gene annotations

A deviation from the normal concentration of osteocalcin in the blood circulation.

Identifier: HP:0031427
Parent terms: is a Abnormal circulating hormone concentration
Child terms with annotated genes: Increased circulating osteocalcin level (5); Decreased circulating osteocalcin level (2)

Genes with this phenotype in their diseases (2):
- COL2A1 (collagen type II alpha 1 chain): Spondylometaphyseal dysplasia, 'corner fracture' type (ORPHA:93315, very rare)
- FN1 (fibronectin 1): Spondylometaphyseal dysplasia, 'corner fracture' type (ORPHA:93315, very rare)

Further genes annotated to more specific terms (7):
- ANKH (ANKH inorganic pyrophosphate transport regulator)
- AVP (arginine vasopressin)
- CCDC134 (coiled-coil domain containing 134)
- ESR1 (estrogen receptor 1)
- FAM20A (FAM20A golgi associated secretory pathway pseudokinase)
- SLC34A1 (solute carrier family 34 member 1)
- SLC34A3 (solute carrier family 34 member 3)
